Organism: Homo sapiens
Source: Harmonizome dataset InterPro Predicted Protein Domain Annotations
Set type: protein domain
Association: protein-protein domain associations by sequence similarity to domain signatures
Measurement: association by computational motif search

Genes (14):
USP49, USP33, USP44, USP20, USP5, USP22, USP45, BRAP, USP16, HDAC6, USP3, USP51, USP39, USP13

Set: Zinc finger, UBP-type
Link: https://www.ebi.ac.uk/interpro/entry/IPR001607
